# persistent fetal circulation syndrome

Organism: Caenorhabditis elegans
Source: Alliance of Genome Resources disease annotations
Evidence codes: IEA electronic annotation

A syndrome of persistent PULMONARY HYPERTENSION in the newborn infant (INFANT, NEWBORN) without demonstrable HEART DISEASES. This neonatal condition can be caused by severe pulmonary vasoconstriction (reactive type), hypertrophy of pulmonary arterial muscle (hypertrophic type), or abnormally developed pulmonary arterioles (hypoplastic type). The newborn patient exhibits CYANOSIS and ACIDOSIS due to the persistence of fetal circulatory pattern of right-to-left shunting of blood through a patent ductus arteriosus (DUCTUS ARTERIOSUS, PATENT) and at times a patent foramen ovale (FORAMEN OVALE, PATENT).

Associated genes (2):
- daf-18 (Phosphatidylinositol 3,4,5-trisphosphate 3-phosphatase and dual-specificity protein phosphatase daf-18): implicated via orthology, IEA based on Pten (Mmu)
- let-381 (Forkhead box protein F): implicated via orthology, IEA based on FOXF1 (Hsa), Foxf1 (Mmu)

Identifier: DOID:13042
Synonyms: ACD MPV; ACDMPV; alveolar capillary dysplasia; alveolar capillary dysplasia with misalignment of pulmonary veins; Alveolar Capillary Dysplasia With Misalignment Of Pulmonary Veins And Other Congenital Anomalies; ALVEOLAR CAPILLARY DYSPLASIA WITH PULMONARY VENOUS MISALIGNMENT
Parent terms: is a syndrome; is a pulmonary hypertension; is a Infant, Newborn, Diseases
